Organism: Mus musculus
Source: TFLink, small- and large-scale evidence

Targets (3198):
1110004F10Rik, 1700056E22Rik, 1700064H15Rik, 2310009B15Rik, 2410002F23Rik, 2610008E11Rik, 2810408A11Rik, 3110001I22Rik, 3110070M22Rik, 4930503L19Rik, 4930519P11Rik, 4930558K02Rik, 4933406P04Rik, 4933424G06Rik, 5730522E02Rik, 6430548M08Rik, 9430015G10Rik, A130057D12Rik, A430033K04Rik, A730061H03Rik, A930002H24Rik, A930033H14Rik, AA474408, Aamdc, Aanat,
Aars2, Aasdhppt, Aatf, Abcb8, Abcc10, Abcd4, Abce1, Abhd11, Abhd15, Abhd17b, Abhd17c, Abhd18, Abhd4, Abhd8, Abl1, Ablim2, Abr, Abraxas2, Acaa2, Acad11, Acad12, Acads, Acadsb, Acbd6, Accs,
Acd, Aco2, Acp2, Acss1, Actb, Actl6a, Actn4, Actr10, Actr1b, Actr3, Actr3b, Acvr2b, Acy1, Adam10, Adam11, Adam17, Adam9, Adamts14, Adamts7, Adck2, Adgra3, Adgrl3, Adnp, Adnp2, Adpgk,
Adprm, Adprs, Adrm1, Adsl, Adss2, Afap1, Afdn, Afg2a, Agap1, Agbl5, Agfg1, Agmo, Ago1, Ago2, Ago3, Agrn, Agtpbp1, Ahcyl1, Ahcyl2, Ahi1, Ahsa2, Aif1l, Aip, Ak6, Ak9,
Akap11, Akap13, Akap6, Akap9, Akip1, Akr1b10, Akt1, Akt1s1, Akt2, Alas1, Aldh7a1, Aldoa, Aldoc, Alg12, Alg14, Alg3, Alg5, Alkbh3, Alkbh4, Alkbh8, Ambra1, Amdhd2, Amotl2, Amz1, Anapc1,
Anapc10, Anapc11, Anapc15, Anapc16, Anapc2, Anapc4, Anapc5, Ank, Ank1, Ank3, Ankfy1, Ankmy2, Ankrd10, Ankrd13b, Ankrd17, Ankrd24, Ankrd33b, Ankrd37, Ankrd40, Ankrd44, Ankrd46, Ankrd6, Ankzf1, Anln, Ano4,
Anp32a, Anp32e, Anxa1, Ap1b1, Ap1g1, Ap1m1, Ap1s1, Ap2a1, Ap2b1, Ap2m1, Ap3b2, Ap3d1, Ap3m1, Ap3s2, Ap4e1, Ap4m1, Ap5m1, Apba2, Apbb3, Apc2, Apex1, Aph1a, Aph1b, Aph1c, Api5,
Apip, Aplp1, Apobec3, Apoe, Apoo, Apool, Aptx, Aqr, Araf, Arcn1, Arf6, Arfgef1, Arfgef2, Arfip1, Arglu1, Arhgap1, Arhgap12, Arhgap21, Arhgap26, Arhgap30, Arhgap31, Arhgap4, Arhgdia, Arhgef1, Arhgef10,
Arhgef10l, Arhgef11, Arhgef2, Arhgef28, Arhgef39, Arhgef9, Arid1a, Arid1b, Arid2, Arid4a, Arid4b, Arih1, Ark2n, Arl2, Arl4a, Arl5b, Arl6ip6, Arl8a, Armc1, Armc10, Armc3, Armc8, Armc9, Armcx1, Armh1,
Armh3, Arpc1a, Arpc3, Arpp21, Arrb1, Arrb2, Arrdc3, Arsk, Arvcf, Asap1, Asap2, Asb6, Asf1a, Ash2l, Asnsd1, Asphd2, Aspscr1, Asrgl1, Atad3a, Atat1, Atf1, Atf2, Atf7ip, Atg101, Atg16l1,
Atg3, Atg9a, Atg9b, Atn1, Atosb, Atp10d, Atp11c, Atp1b1, Atp1b3, Atp2b1, Atp5f1a, Atp5f1b, Atp5f1d, Atp5if1, Atp5mc2, Atp5mc3, Atp5mf, Atp5mj, Atp5pb, Atp5po, Atp6ap1, Atp6v0a1, Atp6v1f, Atp8b1, Atraid,
Atrn, Atrnl1, Atrx, Atxn2, Atxn2l, Atxn3, Atxn7l1, Atxn7l2, AU041133, Auh, Auts2, AY074887, B4galnt4, B4galt2, B4galt3, B4galt7, B4gat1, B9d1, Bag5, Bag6, Bak1, Banf1, Bank1, Banp, Bap1,
Basp1, Batf2, Baz1a, Baz1b, Bbc3, Bbs1, Bbs2, Bbs5, Bbs7, BC024978, BC025920, BC049762, Bcas2, Bcl11b, Bcl2, Bcl2l1, Bcl2l11, Bcl7a, Bcl7b, Bcl9, Bclaf1, Bend3, Bfar, Bfsp1, Bfsp2,
Bhlhe40, Bin3, Birc2, Birc6, Blm, Bloc1s1, Bloc1s2, Bmf, Bmi1, Bmpr1b, Bms1, Bnip1, Bod1l, Bola1, Bola3, Bpgm, Bpnt1, Bptf, Brat1, Brca1, Brca2, Brd10, Brd2, Brd3, Brd4,
Brd7, Brd8, Brd9, Brf1, Brip1, Brpf1, Brwd1, Bscl2, Btaf1, Btbd8, Btf3l4, Btg1, Bud13, Bzw1, Bzw2, C1d, C2, C2cd3, C2cd5, C8g, Cabyr, Cacfd1, Cacna1h, Cacnb3, Cactin,
Cacybp, Cad, Cadm1, Cage1, Cald1, Calm1, Calm2, Calm3, Calu, Camk2b, Caml, Camsap1, Camsap2, Camta1, Cand1, Cand2, Cap1, Capn10, Capns1, Caprin1, Caps2, Carm1, Carmil3, Casp2, Casp3,
Casp6, Casq1, Cat, Catsper2, Cbarp, Cbfa2t2, Cbfb, Cbx1, Cbx4, Cbx5, Cbx8, Cby1, Ccar1, Ccdc106, Ccdc107, Ccdc12, Ccdc124, Ccdc126, Ccdc134, Ccdc137, Ccdc15, Ccdc157, Ccdc159, Ccdc171, Ccdc192,
Ccdc28a, Ccdc28b, Ccdc47, Ccdc57, Ccdc59, Ccdc71, Ccdc77, Ccdc88a, Ccdc88c, Ccdc89, Ccdc9, Ccdc97, Ccin, Ccnc, Ccnd3, Ccne2, Ccng2, Ccni, Ccnj, Ccnjl, Ccnl1, Ccnt1, Ccnt2, Ccser2, Cct2,
Cct3, Cct4, Cd1d1, Cd2bp2, Cd37, Cd47, Cd63, Cd99l2, Cdan1, Cdc20, Cdc34, Cdc37, Cdc42ep1, Cdc42ep2, Cdc42se1, Cdc42se2, Cdca2, Cdca4, Cdca7, Cdca7l, Cdk13, Cdk2ap1, Cdk2ap2, Cdk4, Cdk5r1,
Cdk5rap1, Cdk5rap2, Cdk5rap3, Cdk7, Cdk8, Cdkal1, Cdkn1b, Cdkn2aip, Cdpf1, Cebpa, Cebpz, Cebpzos, Celf1, Celf2, Cenatac, Cenpb, Cenpk, Cenpl, Cenpu, Cenpw, Cep104, Cep120, Cep162, Cep170, Cep19,
Cep20, Cep55, Cep83, Cep95, Cep97, Cers5, Cert1, Cfap119, Cfap20, Cfap210, Cfap36, Cfap97d2, Cfdp1, Cfl1, Cflar, Cgnl1, Chadl, Chchd2, Chchd2l2, Chchd4, Chd1, Chd1l, Chd2, Chd4, Chd6,
Chd8, Chmp3, Chmp6, Chmp7, Chn1, Chordc1, Chrna4, Chrnb2, Chst3, Chsy1, Churc1, Ciao1, Ciao2a, Ciao3, Ciapin1, Cib1, Cilk1, Cip2a, Cipc, Cirbp, Cish, Ckap2l, Clcf1, Clcn3, Clcn7,
Clint1, Clk4, Cln3, Clpb, Clpp, Cltc, Cluh, Cmtr2, Cnbd2, Cnbp, Cnep1r1, Cnih4, Cnn3, Cnot10, Cnot2, Cnot3, Cnot4, Cnot6, Cnot7, Cnot8, Cnpy2, Cnpy3, Cnpy4, Cnr1, Cntd1,
Cntrl, Coa3, Coa4, Coa7, Coa8, Coasy, Cog4, Cog8, Col2a1, Col9a3, Commd1, Commd1b, Commd3, Commd6, Cops4, Cops7b, Cops8, Cops9, Coq10b, Coq5, Coq9, Coro1c, Cotl1, Cox10, Cox11,
Cox15, Cox17, Cox19, Cox20, Cox4i1, Cox6c, Cox7a2, Cox7a2l, Cox7c, Coxfa4, Cp, Cpe, Cpeb3, Cpne1, Cpsf1, Cpsf4, Cpsf6, Cpt2, Cptp, Cr1l, Cramp1, Crat, Crbn, Creb3, Creb3l2,
Crebzf, Creld2, Crip2, Crk, Crkl, Crls1, Cry1, Cryz, Cryzl1, Csnk1d, Csnk1e, Csnk1g2, Csnk2a1, Cspp1, Csrnp2, Cstad, Ctbp1, Ctc1, Ctcf, Ctdnep1, Ctdsp2, Ctnna1, Ctnna3, Ctnnb1, Ctnnbl1,
Ctnnd1, Ctsa, Ctsb, Ctsl, Cttn, Ctxn1, Cuedc1, Cul4a, Cul5, Cul9, Cutc, Cux2, Cwc22, Cyb5b, Cyhr1, Cyp4f15, Cyp51, Cystm1, Cyth2, Czib, D16Ertd472e, D5Ertd579e, D630045J12Rik, D930048N14Rik, Dab2ip,
Dad1, Dars2, Dazap1, Dbil5, Dbn1, Dbp, Dbr1, Dbt, Dcaf10, Dcaf11, Dcaf15, Dcaf8, Dcakd, Dclk1, Dctn1, Dcun1d1, Dcun1d5, Ddb2, Ddhd2, Ddit3, Ddost, Ddr1, Ddx1, Ddx17, Ddx21,
Ddx24, Ddx39b, Ddx42, Ddx46, Ddx51, Ddx55, Ddx56, Ddx6, Deaf1, Dedd, Dennd10, Dennd1a, Dennd3, Denr, Det1, Dexi, Dffb, Dgcr2, Dgcr6, Dgkq, Dglucy, Dguok, Dhodh, Dhps, Dhrs1,
Dhrs7b, Dhx30, Dhx32, Dhx33, Dhx34, Dhx38, Dhx8, Dhx9, Diaph1, Dicer1, Dip2c, Dis3l2, Dixdc1, Dlec1, Dlg1, Dlg4, Dlgap4, Dlgap5, Dll1, Dlx1, Dmac2, Dmap1, Dmrta2, Dmxl2, Dnai2,
Dnai7, Dnaja1, Dnaja2, Dnajb12, Dnajb14, Dnajb4, Dnajb5, Dnajc10, Dnajc11, Dnajc17, Dnajc19, Dnajc2, Dnajc9, Dnase1l1, Dnlz, Dnm3, Dnmt3a, Dnpep, Dnph1, Dnttip2, Dock4, Dolpp1, Donson, Dop1b, Dot1l,
Dpagt1, Dpf3, Dph1, Dph5, Dph6, Dph7, Dpp3, Dpp8, Dpp9, Dpy19l4, Dpysl5, Dram1, Drc11, Drg1, Drg2, Dst, Dtl, Dtnbp1, Dtwd1, Dus1l, Dusp10, Dusp12, Dusp4, Dvl3, Dync1i2,
Dync2h1, Dynlt2b, Dyrk1b, Dzip1, Dzip3, E130116L18Rik, E2f1, E2f3, E2f7, E4f1, Ebf4, Ecd, Ece1, Ece2, Eci1, Eci2, Edc4, Edem1, Edrf1, Eed, Eef1a1, Eef1akmt2, Eef1akmt3, Eef1akmt4, Eef1g,
Eef2, Eefsec, Efcab7, Efna3, Egf, Egln1, Egln2, Ehmt2, Eif1ad, Eif3e, Eif3f, Eif4a1, Eif4a2, Eif4e2, Eif4g2, Eif4h, Eif5a, Eif5b, Elf2, Elk4, Ell, Elmod2, Elob, Elovl1, Elovl2,
Elp5, Emc1, Emc6, Emc8, Eme1, Emg1, Emsy, Enah, Enc1, Endov, Enoph1, Enpp3, Entpd5, Entrep3, Ep400, Epb41l2, Epc1, Epm2a, Epm2aip1, Epn1, Epo, Eps15, Eral1, Erbin, Ercc1,
Ercc5, Ercc6, Ercc8, Ereg, Ergic1, Erh, Erlin1, Erp29, Etfbkmt, Etfdh, Etv3, Etv4, Etv6, Evl, Exoc1, Exoc4, Exoc5, Exoc7, Exog, Exosc3, Exosc4, Exosc8, Eya1, Ezh2, F8,
Fads2, Fahd2a, Faim, Fam120a, Fam133b, Fam13a, Fam149b, Fam168a, Fam171a1, Fam178b, Fam181a, Fam220a, Fam222a, Fam222b, Fam227a, Fam227b, Fam53a, Fam53b, Fam78a, Fam89b, Fam90a1b, Fam98a, Fancc, Fanci, Fancl,
Farsa, Fasn, Fastkd5, Fat4, Fau, Faxc, Fbf1, Fbxl12, Fbxl13, Fbxl14, Fbxl15, Fbxl19, Fbxl3, Fbxo21, Fbxo30, Fbxo31, Fbxo32, Fbxo36, Fbxo38, Fbxo44, Fbxo45, Fbxo47, Fbxo5, Fbxw8, Fdft1,
Fdxacb1, Fdxr, Fem1a, Fem1b, Fgd4, Fgf2, Fgfr2, Fhip2a, Fhl1, Ficd, Filip1l, Fis1, Fitm2, Fiz1, Fkbp3, Fkbp4, Fkbp7, Fktn, Flot1, Flrt2, Flrt3, Fmc1, Fn1, Fnbp4, Fndc10,
Fntb, Focad, Foxj1, Foxj3, Foxn3, Foxp1, Foxred1, Fra10ac1, Frg2f1, Frmd4a, Frmd4b, Fscn1, Fth1, Ftl1, Ftsj1, Fubp1, Fus, Fuz, Fyttd1, Fzd2, G2e3, Gabbr2, Gabpb1, Gabpb2, Gadd45a,
Gal3st3, Gal3st4, Galnt1, Galnt2, Galr3, Gamt, Ganc, Gar1, Garre1, Gart, Gatad2b, Gatb, Gatd3a, Gbf1, Gcat, Gcc1, Gcdh, Gclm, Gdf11, Gdi1, Gdpd1, Gdpd5, Gdpgp1, Gemin4, Gemin7,
Get3, Get4, Gfpt1, Gga1, Ggnbp1, Ggps1, Gigyf2, Gin1, Gins1, Gipc1, Git1, Gk, Gk5, Glrx2, Glrx3, Gls, Glul, Gm10306, Gm10384, Gm10645, Gm10840, Gm19426, Gm20390, Gm21974, Gm21985,
Gm21992, Gm26920, Gm26938, Gm27021, Gm28036, Gm28557, Gm29394, Gm29427, Gm29609, Gm3625, Gm42878, Gm43720, Gm49486, Gm5113, Gm5447, Gm973, Gm9903, Gm9958, Gmcl1, Gmeb2, Gmfg, Gmnn, Gnai2, Gnb1, Gnb2,
Gng12, Gng5, Gnl2, Gnl3, Gnpat, Golga4, Golga7, Golim4, Gon4l, Gopc, Gorasp2, Got2, Gpam, Gpat4, Gpatch2, Gpatch2l, Gpatch3, Gpbp1, Gpbp1l1, Gpc2, Gpld1, Gpm6b, Gpn1, Gpn2, Gpr155,
Gpr45, Gpr85, Gpx4, Gramd4, Grb14, Grb2, Grcc10, Greb1, Grik5, Grk4, Grk6, Grpel2, Grsf1, Gsk3b, Gspt1, Gstm7, Gtf2a1, Gtf2h2, Gtf2h4, Gtf2i, Gtf2ird1, Gtf3c2, Gtf3c3, Gtf3c6, Gtpbp1,
Gtpbp10, Gtpbp4, Gtpbp6, Gtpbp8, Gucd1, Gxylt1, H1f3, H1f4, H2ac12, H2ac18, H2az2, H2bc12, H2bc14, H2bc27, H2bc9, H3-3a, H3c2, H4c1, Hadha, Hadhb, Has3, Haus6, Hax1, Hbegf, Hbp1,
Hcfc1, Hcfc1r1, Hdac5, Hdgf, Hdhd2, Hdlbp, Heatr6, Helb, Hells, Hemk2, Herc1, Herpud1, Hes1, Hes5, Hes6, Hexa, Hexd, Hexim2, Hgsnat, Hibadh, Hif1an, Hjurp, Hlf, Hmbox1, Hmcn1,
Hmg20a, Hmg20b, Hmga2, Hmgb1, Hmgb3, Hmgcll1, Hmgn1, Hmgn2, Hnrnpa0, Hnrnpa2b1, Hnrnpa3, Hnrnpab, Hnrnpdl, Hnrnpf, Hnrnph1, Hnrnph3, Hnrnpl, Hnrnpm, Hnrnpr, Hnrnpu, Hnrnpul2, Homer3, Hook2, Hp1bp3, Hras,
Hsd17b10, Hsd17b4, Hsd17b7, Hsdl2, Hsf2, Hsp90aa1, Hsp90ab1, Hspa13, Hspa1a, Hspa1l, Hspa8, Hspa9, Hspb6, Hspbap1, Hspd1, Hspe1, Hspg2, Hsph1, Hus1, Hyal1, Hyal2, Hycc2, Hyou1, Iah1, Iars1,
Idh3b, Idua, Ier3ip1, Ifitm7, Ifnar2, Ift122, Ift140, Ift172, Ift20, Ift46, Ift56, Ift57, Ift70a1, Ift81, Igdcc3, Igsf9, Ik, Ikzf2, Ikzf5, Impdh1, Inafm2, Inava, Inca1, Ing1, Ing3,
Ing4, Ing5, Ino80b, Ino80c, Inpp5a, Insm1, Ints10, Ints11, Ints14, Ints3, Ints6, Ints7, Ints9, Ip6k1, Ip6k2, Ipo11, Ipo13, Ipo4, Ipo7, Iqce, Iqck, Iqgap2, Ireb2, Irf1, Irf2,
Irf2bpl, Irf8, Iscu, Isg20l2, Isy1, Itfg2, Itgb1, Itgb3bp, Itgb8, Itprip, Itsn1, Itsn2, Izumo1r, Izumo4, Jade1, Jarid2, Jmjd1c, Jmjd8, Jph3, Jup, Kalrn, Kansl1, Kansl3, Kash5, Kat5,
Kat6a, Kat6b, Katnal1, Kbtbd3, Kbtbd4, Kbtbd6, Kbtbd7, Kcna3, Kcnab3, Kcnj16, Kcnmb4, Kctd15, Kctd20, Kctd3, Kctd9, Kdm2b, Kdm3a, Kdm3b, Kdm4d, Kdm5a, Kdm5c, Kdm5d, Khdc4, Khdrbs1, Kif15,
Kif1b, Kif1c, Kif20a, Kif20b, Kif23, Kif2a, Kif2c, Kif3c, Kifc2, Kirrel3, Klc4, Klf11, Klf13, Klf15, Klf7, Klf9, Klhdc10, Klhdc2, Klhdc4, Klhdc8b, Klhl11, Klhl13, Klhl20, Klhl24, Klhl35,
Klhl6, Kmt2a, Kmt2b, Kmt5b, Kmt5c, Knl1, Knop1, Kntc1, Kpna6, Kptn, Kras, Krcc1, Krr1, Kxd1, L3hypdh, L3mbtl3, Lamb2, Lamtor1, Lamtor4, Lancl1, Laptm4a, Large2, Larp4b, Lasp1, Lck,
Lcorl, Ldb1, Ldlrad3, Lef1, Lekr1, Lemd2, Leo1, Letmd1, Lfng, Lig1, Lig4, Limd2, Limk2, Lims1, Lin54, Lin9, Lipe, Litaf, Llgl1, Lmbr1l, Lmf2, Lmnb1, Lmo4, Lmtk3, Lnpk,
Lonrf1, Lpcat4, Lpgat1, Lpin1, Lpo, Lrfn4, Lrguk, Lrp6, Lrpap1, Lrrc24, Lrrc27, Lrrc45, Lrrc47, Lrrc4b, Lrrc56, Lrrc58, Lrrc59, Lrrc73, Lrrc75a, Lrrc8a, Lrrc8b, Lrrc8c, Lrrc8d, Lrrn1, Lrrtm2,
Lrrtm3, Lrrtm4, Lrtm2, Lsm10, Lsm2, Lsm4, Lsm8, Ltbp1, LTO1, Luc7l, Lurap1, Lypd6, Lypla2, Lysmd1, Lysmd3, Lzts2, M6pr, Macf1, Maco1, Macroh2a1, Mad1l1, Maf, Mafa, Maff, Maged1,
Magt1, Maip1, Maml1, Mamstr, Man1b1, Man2c1, Maneal, Manf, Maoa, Map1lc3a, Map1lc3b, Map2, Map2k3, Map2k5, Map2k6, Map4k4, Map7d1, Map7d2, Mapk1, Mapk10, Mapk11, Mapk6, Mapk7, Mapk8ip2, Mapkapk5,
Mapkbp1, Marchf10, Marchf2, Marchf5, Marchf6, Marchf8, Marcks, Marf1, Mark1, Mark2, Mark4, Masp1, Mat2b, Matcap1, Matr3, Mau2, Mavs, Mbd2, Mbd4, Mbd5, Mbd6, Mbnl2, Mboat2, Mbtd1, Mbtps2,
Mc5r, Mcf2l, Mcl1, Mcm3ap, Mcm4, Mcm6, Mcm7, Mcoln1, Mcoln3, Mcph1, Mcrs1, Mdga2, Mdm2, Mdm4, Mecom, Med1, Med13, Med16, Med22, Med24, Med26, Med28, Med31, Med4, Med9,
Mef2a, Mef2d, Megf9, Meis1, Mepce, Mesd, Metap2, Mettl1, Mettl18, Mettl25, Mettl25b, Mettl4, Mex3a, Mex3b, Mex3c, Mex3d, Mfap3, Mfn1, Mfsd11, Mgat1, Mgat4a, Mgat4b, Mgat5b, Mgme1, Mgst3,
Mia3, Mid1, Midn, Mief1, Mif4gd, Milr1, Mims1, Mindy1, Mis18bp1, Mitd1, Mkrn2, Mlec, Mlh3, Mllt10, Mllt6, Mlst8, Mmab, Mmd2, Mmgt2, Mmp11, Mob1b, Mob3a, Morc2a, Morc3, Mpdu1,
Mphosph10, Mpnd, Mprip, Mpv17l2, Mpz, Mpzl1, Mrm1, Mrpl1, Mrpl11, Mrpl12, Mrpl15, Mrpl2, Mrpl20, Mrpl27, Mrpl28, Mrpl30, Mrpl32, Mrpl33, Mrpl34, Mrpl39, Mrpl44, Mrpl48, Mrpl49, Mrpl51, Mrpl52,
Mrpl53, Mrpl54, Mrpl57, Mrpl58, Mrps10, Mrps15, Mrps16, Mrps18a, Mrps23, Mrps27, Mrps31, Mrps33, Mrps5, Mrtfa, Mrto4, Msantd3, Msh2, Msi1, Msi2, Msl1, Msl2, Msln, Mta2, Mtch2, Mtcl2,
Mtcl3, Mterf2, Mterf4, Mtf2, Mtg1, Mtln, Mtmr10, Mtmr11, Mtmr3, Mtmr6, Mtmr9, Mtpn, Mttp, Mtus1, Mtx3, Mutyh, Mvb12b, Mvk, Mx2, Mxd1, Mxd4, Mxra8, Mybbp1a, Mycbp2, Mycn,
Mydgf, Myh14, Mynn, Myo5a, Mysm1, Myt1l, N4bp2, N4bp2l1, N4bp2l2, N4bp3, Naa10, Naa12, Naa20, Naa30, Naa35, Naa60, Nabp1, Nabp2, Nacc1, Nagk, Nap1l4, Napepld, Napg, Nasp, Natd1,
Nav2, Nbr1, Ncam1, Ncapd2, Ncaph2, Ncoa5, Ncs1, Ndc1, Ndc80, Nde1, Ndrg1, Ndrg3, Ndufa10, Ndufa11, Ndufa12, Ndufa2, Ndufaf2, Ndufaf3, Ndufaf4, Ndufaf7, Ndufb10, Ndufb6, Ndufb9, Ndufs2, Ndufs3,
Ndufs5, Ndufs7, Ndufv1, Ndufv2, Necap2, Nectin2, Nedd8, Nek1, Nelfb, Nell2, Nemp1, Nemp2, Neurl2, Neurl4, Nf2, Nfat5, Nfatc2, Nfia, Nfix, Nfya, Nfyc, Nhlrc3, Niban2, Nicn1, Nif3l1,
Nifk, Ninj1, Ninl, Nip7, Nipsnap2, Nkain1, Nkapd1, Nkiras1, Nkiras2, Nktr, Nle1, Nme1, Nme6, Nmt1, Nmt2, Nnt, Nob1, Noc4l, Nol11, Nol12, Nol7, Nolc1, Nono, Nop16, Nop2,
Nop53, Nop56, Nopchap1, Nosip, Nox4, Npdc1, Nploc4, Npm1, Nr1d1, Nr1h2, Nr1h3, Nr4a2, Nras, Nrbf2, Nrbp1, Nrde2, Nrf1, Nrip1, Nrm, Nsd2, Nsd3, Nsf, Nsfl1c, Nsg1, Nsl1,
Nsmaf, Nsmce2, Nsmce3, Nsun6, Nsun7, Nt5c, Nt5m, Ntaq1, Ntmt1, Nuak1, Nubp1, Nubp2, Nudcd3, Nudt18, Nudt3, Nudt6, Nudt8, Nudt9, Nuf2, Numb, Nup133, Nup35, Nup54, Nup85, Nup88,
Nupr2, Nus1, Nvl, Nxf1, Nyap1, Nyap2, Oard1, Oaz2, Obsl1, Ocel1, Ociad1, Odad3, Odad4, Odf2, Oga, Ogfod2, Ogfr, Ogt, Ola1, Opa1, Opalin, Orai2, Orc2, Orc4, Orc5,
Osbp, Osbp2, Osbpl10, Osbpl9, Osgep, Osgepl1, Otub1, Otud4, Otud7b, Oxld1, Oxsm, Oxsr1, P3h1, P3h4, P4ha2, Pabir1, Pacc1, Pacs1, Pacs2, Paf1, Pafah1b1, Pafah1b2, Pafah2, Paip2, Paip2b,
Pals1, Pan2, Pank2, Pank4, Panx1, Paqr3, Pard6a, Parl, Parp2, Parp6, Parva, Pate14, Patz1, Paxbp1, Paxx, Pbk, Pbld1, Pbld2, Pbrm1, Pcbp1, Pcbp2, Pccb, Pcdh8, Pcdhb5, Pcid2,
Pcif1, Pcm1, Pcna, Pcsk2, Pcyox1, Pdcd2, Pdcd2l, Pde12, Pde4a, Pde4b, Pde4d, Pde4dip, Pdhx, Pdia3, Pdia4, Pdia5, Pdik1l, Pdlim5, Pdlim7, Pdp1, Pdp2, Pds5a, Pdss1, Pdss2, Pdxk,
Peak1, Pebp1, Pecam1, Peg10, Peli1, Pemt, Per1, Pex1, Pex10, Pex11g, Pex12, Pex13, Pex16, Pex3, Pex6, Pfas, Pfdn1, Pfkfb2, Pfkfb3, Pfn2, Pfn4, Pgap3, Pgm3, Pgrmc2, Phactr2,
Phax, Phb2, Phc2, Pheta1, Phf12, Phf14, Phf21a, Phf5a, Phf7, Phip, Phkg2, Phlda3, Phldb1, Phlpp1, Phospho2, Phrf1, Phtf2, Phyhipl, Phykpl, Picalm, Pick1, Pigc, Pigf, Pign, Pigo,
Pigp, Pigq, Pigyl, Pigz, Pih1d2, Pik3c2b, Pik3cb, Pik3ip1, Pik3r3, Pimreg, Pip4k2b, Pip4p1, Pip4p2, Pir, Pisd, Pithd1, Pitpna, Pjvk, Pkd2l2, Pkm, Pla2g6, Plac8, Plagl2, Plcb4, Plcg1,
Plcl2, Plekha1, Plekhb1, Plekhh1, Plekhh3, Plekhj1, Plekhm1, Plekhm2, Plekhm3, Plekho1, Plin3, Plod1, Plod3, Plpbp, Plpp5, Plppr1, Plppr3, Pls1, Plscr3, Plxnb1, Plxnb3, Plxnc1, Pmm1, Pnisr, Pnrc1,
Pnrc2, Poc1b, Pofut1, Poglut1, Polb, Pold2, Poldip3, Pole, Pole4, Polg, Poli, Polk, Polr1b, Polr2e, Polr2g, Polr2m, Polr3a, Polr3b, Polr3c, Polr3e, Polr3gl, Pomgnt1, Pomt2, Pop5, Pou2f1,
Pou6f1, Ppan, Ppard, Ppdpf, Ppfia1, Ppfia2, Ppfia3, Pphln1, Ppid, Ppil3, Ppil6, Ppm1a, Ppm1b, Ppm1d, Ppm1f, Ppm1g, Ppme1, Ppp1cc, Ppp1r14b, Ppp1r15b, Ppp1r18, Ppp1r2, Ppp1r21, Ppp1r3c, Ppp2r2a,
Ppp2r3d, Ppp2r5a, Ppp4r1, Ppp4r3a, Ppp6r1, Ppp6r3, Pqbp1, Pradc1, Prdm15, Prdx1, Prdx2, Prex1, Primpol, Prkar1a, Prkar2a, Prkcsh, Prkdc, Prkra, Prkx, Prmt3, Prmt5, Prmt7, Prodh, Prorp, Pros1,
Proser1, Prpf19, Prpf3, Prpf38b, Prpf4, Prpf40a, Prpf40b, Prpsap1, Prpsap2, Prr14l, Prr36, Prrc2a, Prrc2b, Prrg2, Prss36, Prtn3, Prune1, Prxl2b, Psapl1, Psd, Psd3, Psen2, Psma1, Psma2, Psma3,
Psma4, Psma6, Psmb2, Psmb5, Psmb7, Psmc2, Psmc6, Psmd11, Psmd13, Psmd14, Psmd5, Psmd8, Psme2, Psme3, Psme3ip1, Psme4, Psmg1, Psmg3, Pspc1, Psph, Ptbp2, Ptbp3, Ptcd1, Ptdss2, Pten,
Ptgds, Ptges2, Ptges3, Ptma, Ptov1, Ptp4a1, Ptp4a3, Ptpa, Ptpn11, Ptpn12, Ptpn21, Ptpn3, Ptprg, Ptprk, Ptprr, Ptprs, Ptrh1, Pts, Pum2, Purb, Purg, Pus10, Pusl1, Pwwp2b, Pxk,
Pxmp2, Pygo2, Qki, Qrfp, Qrich1, Qrsl1, Qtrt1, R3hcc1, Rab11a, Rab11b, Rab11fip3, Rab17, Rab1a, Rab2a, Rab30, Rab3a, Rab3d, Rab5a, Rab5b, Rab5if, Rab8a, Rab8b, Rabgap1l, Rabl6, Rac1,
Rac3, Rack1, Rad17, Rad23a, Rad23b, Rad51, Rad54l, Raf1, Rala, Ramac, Ramacl, Ranbp1, Ranbp2, Rap1b, Rap1gds1, Rapgef1, Rapgef3, Rarb, Rars1, Rasa1, Rasal2, Rasgef1b, Rasgrp2, Rb1cc1, Rbbp4,
Rbbp6, Rbbp9, Rbl1, Rbm12, Rbm14, Rbm15b, Rbm25, Rbm39, Rbm4, Rbm48, Rbm4b, Rbm5, Rbm6, Rbms2, Rbmx, Rbsn, Rcan1, Rcc1, Rcc2, Rccd1, Rcl1, Rcor1, Rdh13, Rdh5, Relch,
Rell1, Reln, Relt, Rem2, Rere, Resf1, Rest, Rex1bd, Rfc3, Rfesd, Rfx1, Rfx3, Rfx5, Rgl1, Rgs3, Rhob, Rhobtb1, Rhobtb3, Rhoc, Rhoh, Rhot1, Ribc1, Ric1, Rin3, Ring1,
Riok2, Rlbp1, Rmi1, Rmnd5a, Rmnd5b, Rnaseh2a, Rnaseh2c, Rnasel, Rnf114, Rnf115, Rnf130, Rnf135, Rnf157, Rnf19a, Rnf217, Rnf31, Rnf32, Rnf38, Rnf4, Rnf40, Rnf44, Rnmt, Rnpc3, Ro60, Rogdi,
Rorc, Rpain, Rpap2, Rpf1, Rpf2, Rpia, Rpl10, Rpl10a, Rpl11, Rpl13, Rpl13a, Rpl15, Rpl18, Rpl21, Rpl22l1, Rpl23, Rpl23a, Rpl24, Rpl26, Rpl27, Rpl27a, Rpl28, Rpl29, Rpl31, Rpl32,
Rpl35, Rpl36, Rpl36a, Rpl38, Rpl39, Rpl41, Rpl7, Rpl7a, Rplp0, Rplp2, Rpn2, Rpp30, Rprd1a, Rprd1b, Rprd2, Rps11, Rps15, Rps17, Rps19, Rps19bp1, Rps2, Rps20, Rps25, Rps27l, Rps5,
Rps6ka2, Rps8, Rps9, Rpusd2, Rragc, Rrm2, Rrm2b, Rrp12, Rrp1b, Rrp36, Rsad1, Rsf1, Rspry1, Rsrc2, Rsrp1, Rtkn, Rtl6, Rtn1, Rtn4, Rtn4ip1, Rtn4r, Rttn, Rubcn, Rufy3, Rwdd2a,
Rxylt1, Rybp, Ryk, S100a10, S100pbp, S1pr2, Saal1, Sac3d1, Sacm1l, Sacs, Sae1, Safb, Safb2, Samd14, Samm50, Sart3, Sash1, Saxo6, Sbf1, Sbk1, Scaf4, Scaf8, Scamp2, Scarb1, Scd4,
Scml4, Scnm1, Sco1, Sco2, Scoc, Scrn1, Scyl1, Sdc3, Sdccag8, Sec11a, Sec11c, Sec13, Sec22a, Sec23b, Sec24a, Sec61a1, Sec61a2, Sec61g, Sel1l, Selenoh, Selenoi, Selenos, Selplg, Sema3a, Sema3b,
Sema6d, Senp3, Senp5, Septin2, Septin6, Septin7, Septin9, Serbp1, Serf2, Serinc2, Sertad2, Set, Setd2, Setd7, Setx, Sf1, Sf3a1, Sf3a2, Sf3a3, Sf3b2, Sf3b3, Sf3b4, Sfpq, Sfr1, Sfswap,
Sfxn5, Sgce, Sgpl1, Sgta, Sh2b1, Sh2d2a, Sh3gl3, Sh3glb1, Sh3glb2, Sh3pxd2b, Shb, Shkbp1, Sik3, Sil1, Sin3a, Sinhcaf, Siral2, Sirt3, Sirt6, Sit1, Ska3, Skap2, Sla2, Slain2, Slc10a7,
Slc12a6, Slc13a5, Slc1a4, Slc1a5, Slc25a1, Slc25a17, Slc25a22, Slc25a23, Slc25a29, Slc25a38, Slc25a46, Slc25a51, Slc29a2, Slc30a9, Slc33a1, Slc35a1, Slc35a2, Slc35a4, Slc35a5, Slc35b1, Slc35b4, Slc35e2, Slc37a3, Slc38a1, Slc38a2,
Slc38a3, Slc39a13, Slc39a9, Slc3a2, Slc48a1, Slc49a4, Slc4a1ap, Slc5a6, Slc66a2, Slc6a6, Slc7a11, Slc7a6os, Slc9a1, Slc9a8, Slco5a1, Slfn2, Slpi, Sltm, Smad2, Smad5, Smad7, Smarca4, Smarcad1, Smarcc1, Smarcd1,
Smarcd2, Smarcd3, Smarce1, Smc1a, Smchd1, Smdt1, Smim3, Smim33, Smim5, Smndc1, Smo, Smpd2, Smpd4, Smurf2, Snap25, Snap91, Snapc3, Snapin, Snca, Sncaip, Snhg16, Snn, Snrnp35, Snrnp40, Snrpa,
Snrpa1, Snrpd1, Snrpd3, Snrpe, Snta1, Snupn, Snx1, Snx15, Snx4, Snx5, Socs2, Socs3, Socs4, Sod1, Son, Sord, Sos1, Sox6, Sp3, Sp4, Spag4, Spag5, Spag7, Spag9, Spast,
Spata1, Spata17, Specc1l, Spg11, Sphk2, Spi1, Spin1, Spink10, Spns1, Sppl2b, Spred1, Spry4, Spsb3, Sptbn1, Sra1, Srcap, Srebf1, Srf, Srl, Srp19, Srp68, Srpk2, Srpra, Srrm1, Srrm2,
Srrt, Srsf10, Srsf2, Srsf4, Srsf6, Srsf7, Ss18l1, Ssbp1, Ssbp3, Ssc4d, Ssh2, Ssmem1, Ssna1, Sspn, St3gal5, St6gal1, St6gal2, Stag3, Stambpl1, Stard3, Stard3nl, Stard6, Stim2, Stk11ip, Stk24,
Stk33, Stk38, Stk40, Stmn1, Stoml1, Stoml2, Stpg1, Stpg2, Strip1, Strn3, Stt3a, Stt3b, Stub1, Stx16, Stx18, Stxbp3, Stxbp4, Styx, Sucla2, Sugp1, Sugt1, Sumo2, Sun2, Supt7l, Susd3,
Susd6, Svbp, Syn3, Syncrip, Syngr1, Synj1, Syt6, Syvn1, Szrd1, Tab1, Tacc1, Tacc3, Tada1, Taf12, Taf15, Taf4, Taf5l, Taf6, Taf6l, Taf7, Taf8, Taf9, Tagln2, Tamalin, Tanc2,
Taok3, Tarbp2, Tardbp, Tars2, Tatdn3, Tax1bp3, Taz, Tbc1d1, Tbc1d14, Tbc1d17, Tbc1d19, Tbc1d2, Tbc1d25, Tbc1d31, Tbc1d32, Tbc1d7, Tbl2, Tbpl1, Tbrg4, Tcea2, Tcf12, Tcf3, Tcf4, Tcf7l2, Tctn1,
Tdg, Tead2, Tecr, Tefm, Tekt1, Tent4b, Tes, Tesmin, Tet3, Tex2, Tex261, Tfap4, Tfdp2, Tfip11, Tfrc, Tgfa, Tgfbr1, Tgif1, Tgif2, Tgoln1, Tgs1, Tha1, Thap1, Thap12, Thbs3,
Them4, Thoc1, Thoc6, Thyn1, Tia1, Tial1, Timm17a, Timm17b, Timm22, Timm44, Timm50, Timp3, Tle1, Tln1, Tlnrd1, Tm9sf1, Tm9sf4, Tma16, Tmbim1, Tmbim6, Tmc6, Tmc7, Tmco1, Tmed10, Tmed2,
Tmem106b, Tmem109, Tmem116, Tmem120a, Tmem120b, Tmem123, Tmem127, Tmem129, Tmem131l, Tmem132a, Tmem135, Tmem147, Tmem151b, Tmem163, Tmem176a, Tmem176b, Tmem177, Tmem178b, Tmem179b, Tmem184b, Tmem185b, Tmem191, Tmem201, Tmem214, Tmem222,
Tmem223, Tmem229b, Tmem230, Tmem237, Tmem240, Tmem242, Tmem245, Tmem259, Tmem267, Tmem39a, Tmem41b, Tmem43, Tmem44, Tmem50b, Tmem53, Tmem60, Tmem63b, Tmem65, Tmem68, Tmem69, Tmem80, Tmem87a, Tmem87b, Tmie, Tmod2,
Tmpo, Tmsb10, Tmx2, Tnfaip6, Tnfrsf12a, Tnfrsf21, Tnip2, Tnpo1, Tnpo3, Tnrc18, Tob2, Toe1, Tomm40, Tomm7, Top2a, Top3b, Tor1a, Tor1aip1, Tor1aip2, Tox, Tpd52l2, Tpk1, Tpm1, Tpm3, Tpmt,
Tprg1l, Tpst2, Tra2a, Tra2b, Traf3ip2, Traf6, Traf7, Trafd1, Trappc14, Trappc2b, Trappc4, Triap1, Trib1, Trim13, Trim28, Trim59, Trim9, Trip11, Trip12, Trip13, Trip4, Trit1, Trmt10a, Trmt10c, Trmt11,
Trmt2a, Trmt44, Trmt9b, Trmu, Trp53, Trp53bp2, Trp53i11, Trp53inp1, Trp53inp2, Trp53rka, Trpm8, Trrap, Tsacc, Tsc1, Tsen15, Tsen54, Tsfm, Tsg101, Tsn, Tsnaxip1, Tspan6, Tspyl2, Tsr2, Ttbk2, Ttc16,
Ttc21a, Ttc21b, Ttc39d, Ttc4, Ttc7, Ttc9c, Tti1, Tti2, Ttk, Ttll4, Ttyh3, Tuba1a, Tubb2a, Tubb2b, Tubb3, Tubb4b, Tubb5, Tufm, Tulp4, Tut1, Tut4, Tut7, Twf2, Twsg1, Txn2,
Txndc12, Txndc15, Txndc9, Txnip, Txnl1, Txnl4a, Txnl4b, Txnrd1, Tyro3, Tyw2, Tyw3, Tyw5, U2af2, U2surp, Uba1, Uba5, Uba52, Uba6, Ubald1, Ubald2, Ubash3b, Ubb, Ubc, Ube2c, Ube2d1,
Ube2d2a, Ube2d3, Ube2e3, Ube2g1, Ube2i, Ube2j2, Ube2n, Ube2q1, Ube2w, Ube3a, Ubiad1, Ubl3, Ubl4a, Ubl5, Ubox5, Ubqln1, Ubr3, Ubr4, Ubxn2a, Ubxn4, Uchl5, Uck1, Ucp2, Uggt1, Uhrf2,
Uimc1, Ulk1, Ulk2, Ulk4, Uqcc2, Uqcc3, Uqcc4, Uqcc5, Uqcc6, Urb2, Usb1, Usf1, Usf2, Usp10, Usp15, Usp19, Usp21, Usp22, Usp3, Usp32, Usp36, Usp4, Usp47, Usp48, Usp49,
Usp6nl, Uspl1, Utp11, Utp14a, Utp18, Utp25, Utp3, Utp6, Uxs1, Vamp1, Vangl1, Vangl2, Vars1, Vash2, Vezf1, Vezt, Vgll4, Vim, Vit, Vkorc1, Vmac, Vmp1, Vopp1, Vpreb1a, Vps13d,
Vps18, Vps26b, Vps28, Vps33a, Vps36, Vps37a, Vps37c, Vps37d, Vps51, Vps72, Vwa3b, Wac, Wapl, Wars2, Washc5, Wasl, Wbp1, Wbp11, Wbp1l, Wdfy1, Wdfy2, Wdhd1, Wdr11, Wdr4, Wdr41,
Wdr53, Wdr55, Wdr70, Wdr75, Wdr77, Wdr89, Wdsub1, Wipi2, Wiz, Wrap53, Wrn, Wsb1, Wtap, Xbp1, Xpo7, Xrcc5, Xtbd1, Yars1, Yars2, Ybx1, Ydjc, Yeats4, Yes1, Yif1a, Yipf2,
Ylpm1, Ypel1, Ypel3, Ythdc1, Ythdf1, Ythdf2, Ywhae, Ywhag, Ywhah, Ywhaq, Ywhaz, Yy2, Zbed4, Zbed6, Zbtb1, Zbtb14, Zbtb17, Zbtb18, Zbtb20, Zbtb24, Zbtb25, Zbtb3, Zbtb37, Zbtb38, Zbtb41,
Zbtb45, Zbtb7a, Zbtb7b, Zbtb8os, Zc3h10, Zc3h11a, Zc3h18, Zc3h3, Zc3h4, Zc3h6, Zc3h7a, Zc3hc1, Zcchc10, Zcchc14, Zcchc17, Zcchc4, Zcrb1, Zdhhc14, Zdhhc17, Zdhhc24, Zer1, Zfand1, Zfand2b, Zfand3, Zfand5,
Zfat, Zfhx3, Zfp105, Zfp11, Zfp113, Zfp128, Zfp143, Zfp146, Zfp148, Zfp157, Zfp182, Zfp184, Zfp202, Zfp207, Zfp236, Zfp248, Zfp263, Zfp266, Zfp277, Zfp28, Zfp286, Zfp292, Zfp319, Zfp326, Zfp335,
Zfp358, Zfp362, Zfp367, Zfp36l1, Zfp36l2, Zfp37, Zfp382, Zfp383, Zfp384, Zfp386, Zfp395, Zfp397, Zfp398, Zfp408, Zfp41, Zfp414, Zfp420, Zfp422, Zfp428, Zfp438, Zfp446, Zfp46, Zfp493, Zfp507, Zfp512,
Zfp524, Zfp532, Zfp553, Zfp558, Zfp560, Zfp566, Zfp57, Zfp574, Zfp583, Zfp597, Zfp605, Zfp607b, Zfp617, Zfp619, Zfp62, Zfp623, Zfp637, Zfp644, Zfp646, Zfp653, Zfp661, Zfp668, Zfp68, Zfp687, Zfp689,
Zfp696, Zfp706, Zfp708, Zfp729b, Zfp746, Zfp748, Zfp758, Zfp763, Zfp773, Zfp799, Zfp809, Zfp810, Zfp82, Zfp850, Zfp874b, Zfp882, Zfp90, Zfp940, Zfp952, Zfp954, Zfpm2, Zfr2, Zfyve19, Zfyve9, Zhx1,
Zhx3, Zkscan1, Zkscan14, Zkscan2, Zkscan8, Zmiz1, Zmpste24, Zmym2, Zmym4, Zmynd8, Znhit1, Znrf1, Znrf3, Zpbp, Zpr1, Zranb2, Zscan12, Zscan2, Zswim4, Zswim6, Zswim9, Zwilch, Zzz3

Transcription factor: Sox4 (SRY (sex determining region Y)-box 4)
